Unclassified thiolester hydrolases (SHYD-U)
Drosophila melanogaster, FlyBase gene groups

Identifier: FBgg0001540
Parent terms: subgroup of Thiolester hydrolases (SHYD)

Members (2):
- CG4390 (uncharacterized protein)
- tzn (tenzing norgay)
